Organism: Homo sapiens
Source: MSigDB 2026.2.Hs, GO biological process

Members (10):
- ADAM11 (ADAM metallopeptidase domain 11)
- ADCY3 (adenylate cyclase 3)
- CASR (calcium sensing receptor)
- CFAP69 (cilia and flagella associated protein 69)
- OBP2B (odorant binding protein 2B)
- SCN11A (sodium voltage-gated channel alpha subunit 11)
- SHANK1 (SH3 and multiple ankyrin repeat domains 1)
- TAS2R5 (taste 2 receptor member 5)
- TRPV1 (transient receptor potential cation channel subfamily V member 1)
- WFS1 (wolframin ER transmembrane glycoprotein)

Gene set: GOBP_CHEMOSENSORY_BEHAVIOR
chemosensory behavior
Exact source: GO:0007635
